Organism: Caenorhabditis elegans
Source: GTRD 18.06
Method: at least one ChIP-seq meta-cluster of the factor in the promoter, -1000 to +100 bp from the transcription start site

Bound genes (89):
E02H1.1, F25H9.7, Y49F6B.2, akap-17A, cav-2, K11H12.12, lig-4, gfm-1, wshc-4, rpl-18A, hsp-90, rpl-35, lron-10, teg-1, F10E9.5, K11H12.13, K10D2.5, cyn-10, K12H4.5, tasp-1, dhhc-4, tag-124, 21ur-13444, cyc-2.1, pinn-1,
C45G9.11, nasp-2, mppb-1, rict-1, sas-4, rpl-3, F01D4.5, xpo-7, F10E9.7, emb-1, Y17G9B.5, gly-5, prp-19, hcp-6, let-630, tufm-2, F10E9.4, W02H5.2, mrt-2, hpr-9, mog-4, cpn-3, sco-1, sws-1, eif-3.B,
W04C9.4, spcs-3, K07D4.2, wbp-4, lrpr-1, ufd-3, W02H5.17, glel-1, cnk-1, hex-3, ced-5, mcm-10, fbxb-85, T07F10.3, micu-3, R12C12.8, K11H12.8, K01G5.10, thoc-5, C07H6.2, mrps-35, C50B6.3, eel-1, F10E9.11, C53B4.3,
F56G4.6, C49A9.10, ppcd-1, pifk-1A, col-71, Y73B6BL.29, rpl-15, exoc-7, C47E8.4, W05B2.8, F13A7.14, hda-11, C45G9.2, W02H5.11

Factor: Y116A8C.19 (C3H1-type domain-containing protein)
